Abnormality of the elbow
Homo sapiens, Human Phenotype Ontology gene annotations

An anomaly of the joint that connects the upper and the lower arm.

Identifier: HP:0009811
Synonyms: Abnormality of the elbows
Parent terms: is a Abnormality of upper limb joint
Child terms with annotated genes: Abnormal elbow morphology (122); Abnormal elbow physiology (223)

Genes with this phenotype in their diseases (17):
- ASAH1 (N-acylsphingosine amidohydrolase 1): Farber disease (ORPHA:333, occasional)
- CCDC8 (coiled-coil domain containing 8 subunit of 3M complex): 3M syndrome (ORPHA:2616, frequent)
- CCN6 (cellular communication network factor 6): Progressive pseudorheumatoid dysplasia (ORPHA:1159, frequent)
- CHST3 (carbohydrate sulfotransferase 3): CHST3-related skeletal dysplasia (ORPHA:263463, very frequent)
- COL7A1 (collagen type VII alpha 1 chain): Localized dystrophic epidermolysis bullosa, acral form (ORPHA:158673, occasional); Dystrophic epidermolysis bullosa pruriginosa (ORPHA:89843, frequent)
- CUL7 (cullin 7): 3M syndrome (ORPHA:2616, frequent)
- CYP27A1 (cytochrome P450 family 27 subfamily A member 1): Cerebrotendinous xanthomatosis (ORPHA:909, occasional)
- ESCO2 (establishment of sister chromatid cohesion N-acetyltransferase 2): Juberg-Hayward syndrome (ORPHA:2319, frequent)
- FGFR3 (fibroblast growth factor receptor 3): Hypochondroplasia (ORPHA:429, frequent)
- GHR (growth hormone receptor): Laron syndrome (ORPHA:633, frequent)
- GLE1 (GLE1 RNA export mediator): Lethal congenital contracture syndrome type 1 (ORPHA:1486, frequent)
- IDUA (alpha-L-iduronidase): Hurler syndrome (ORPHA:93473, frequent)
- KMT2A (lysine methyltransferase 2A): Wiedemann-Steiner syndrome (ORPHA:319182, frequent)
- LMX1B (LIM homeobox transcription factor 1 beta): Nail-patella syndrome (ORPHA:2614, frequent)
- OBSL1 (obscurin like cytoskeletal adaptor 1): 3M syndrome (ORPHA:2616, frequent)
- PPP1CB (protein phosphatase 1 catalytic subunit beta): Noonan syndrome-like disorder with loose anagen hair (ORPHA:2701, occasional)
- SHOC2 (SHOC2 leucine rich repeat scaffold protein): Noonan syndrome-like disorder with loose anagen hair (ORPHA:2701, occasional)

Further genes annotated to more specific terms (276):
ABCC6, ABCC9, ACTA1, AEBP1, AFF3, ALDH18A1, ALDH3A2, ALPK3, AMOTL1, ANO5, APC, ARID1B, ASPH, ASXL1, ATP7A, ATR, B3GALT6, B3GAT3, B3GLCT, B4GALT7, BANF1, BCOR, BGN, BMP1, BPNT2,
BPTF, BRAF, BRD4, CANT1, CAPN3, CBL, CD96, CDC45, CDC6, CDT1, CHRNG, CLCF1, CLCN3, COL12A1, COL1A1, COL25A1, COL27A1, COL2A1, COL5A1, COL5A2, COL6A1, COL6A2, COL6A3, COL9A1, COL9A2,
COL9A3, COLEC10, COLEC11, COMP, CPT2, CREBBP, CRLF1, CSGALNACT1, CUL4B, CYP26B1, DDR2, DMD, DONSON, DST, DVL1, DVL3, DYM, DYNC2LI1, DYSF, ECEL1, EMD, ENPP1, EP300, ERCC1, ERCC6,
ERGIC1, ERI1, ERLIN2, EVC, EVC2, EXOC6B, EXTL3, EZH2, FBN1, FBN2, FBXO11, FBXO28, FDFT1, FGF9, FGFR1, FGFR2, FHL1, FILIP1, FKBP10, FLNA, FLNB, FZD2, GALNS, GDF5, GJA1,
GJB2, GLDN, GLI1, GMNN, GNB1, GNB2, GNPNAT1, GNS, GPC6, GRB10, GSC, GTPBP1, GTPBP2, HACD1, HDAC8, HEATR3, HEPHL1, HNRNPH1, HOXA11, HRAS, HS2ST1, HSPG2, IDH1, IDH2, IFITM5,
IL6ST, ITCH, ITGA7, JAG2, KCNK9, KDM5C, KIF22, KLC4, KRAS, KY, L1CAM, LAMA2, LARGE1, LARS2, LBR, LGI4, LIFR, LMBRD2, LMNA, LRP4, LTBP3, LZTR1, MACROH2A1, MAFB, MAP2K1,
MAP2K2, MAP3K20, MAP3K7, MAPK1, MASP1, MATN3, MAU2, MECOM, MED12, MET, MMP13, MOCS3, MUSK, MYH3, MYL1, MYL11, MYL2, MYOT, NALCN, NF1, NIPBL, NOG, NOTCH2, NPR2, NUP107,
NXN, OPA3, ORC1, ORC4, ORC6, PCNT, PEX1, PEX2, PEX5, PIGA, PIGY, PIK3C2A, PITX1, PLOD1, PLOD2, PLOD3, POP1, POR, PPFIA3, PPP2R3C, PRG4, PRKACA, PRKACB, PRKAR1A, PRMT7,
PSMB8, PSMD12, PSTPIP1, PTBP1, PTDSS1, PTH1R, PTPN11, PYCR1, RAB33B, RAD21, RAF1, RECQL4, RMRP, RNU4ATAC, ROR2, RSPO2, RSPRY1, SALL4, SCARF2, SCN4A, SCYL2, SELENON, SF3B4, SFRP4, SHOX,
SIL1, SKI, SLC13A1, SLC25A46, SLC26A2, SLC29A3, SLC35B2, SLC39A13, SLC39A8, SLC6A9, SMAD6, SMC1A, SMC3, SMOC1, SNRPB, SOS1, SOX9, SPRED2, SPRTN, SRCAP, SRY, STAG1, STXBP1, SVIL, SYNE1,
SYNE2, SYT2, TAF4, TBX15, TBX3, TBX5, TDO2, TFAP2A, TFE3, THOC2, TMEM222, TMEM43, TONSL, TOR1A, TPM2, TPM3, TRAPPC2, TRPV4, TUBB3, UBA1, VPS13B, WDR11, WNT4, WNT5A, WNT7A,
XYLT1
